Organism: Homo sapiens
Source: Harmonizome dataset Phosphosite Textmining Biological Term Annotations
Set type: biological term
Association: protein-biological term associations by occurrence of biological term in abstracts of publications describing phosphosite on protein
Measurement: association by text-mining

Genes (216):
NDFIP2, RXRA, AKT1, VAV1, NOS3, CDKN1A, YES1, JUNB, EGFR, RET, DUSP3, PTK2, STK4, ZNF622, CTNNB1, STAT3, AKTIP, EWSR1, TRAF1, NFKBIA, CD79A, MFN2, CASP9, MAP3K5, NFE2,
DUSP16, EEF1A2, MAPK1, ACACA, RARB, AGO2, CTNND2, SH3BP5, BMF, PRL, MINK1, MAPK8IP3, FLT4, MYB, IKBKB, SFN, ETS2, THEMIS2, MAPK8, STK38, ESR1, FGD1, PTPN7, ATM, IRS1,
SLC10A2, NFATC2, JDP2, ABL1, AMPH, LYN, PXN, ETS1, MAPK9, PPARG, MAP3K6, ATF2, MAFB, TOB1, RAF1, CDT1, RUNX2, CHEK1, MCL1, STAT4, MAP2K2, BMAL1, PRKCB, RPTOR, YWHAB,
AKT2, MST1R, MAP2K1, RRN3, BCL2, DBNL, IRS2, IER3, WWOX, ATN1, LCP2, PRKCD, ELK1, CHEK2, MAPK14, JUND, NRL, CEBPB, KRT8, FOXO3, RARA, MAPK8IP1, RCSD1, BRAF, DOK1,
MAP2K4, AIMP1, PRKCA, H2AX, BAD, MARCKSL1, CREB1, AR, DUSP8, PNPLA8, DCX, PRKD1, APLP2, INSR, CARD11, NFATC3, PPM1J, HNRNPK, SRC, MAP3K9, EPHB1, PTPN11, ATF1, OSMR, NFATC4,
FOXO1, STRAP, PAK5, SERPINF1, BTG2, GAB2, DUSP1, YAP1, STAT1, NR3C1, MAP3K8, OPRL1, DAPP1, CFLAR, NEFL, SP1, RELA, PEA15, MYC, RGS10, ACE, STMN1, EIF2S1, APP, CDC25C,
TGFB1I1, TP53, IRF3, TWIST1, BLNK, CHUK, MAP3K3, STMN2, SLC6A3, UBXN1, EP300, SREBF1, PAK1, NFATC1, HSPB1, BCL2L1, SYK, RPS6KB1, MAFA, ELK4, PSEN1, GSK3B, PTK2B, CRK, CLDN4,
SH3RF1, NR4A1, SHC1, FADD, BCL2L11, PRKAA1, CDC25B, MAP3K11, GSK3A, FOS, TLR4, SLK, DCP1A, TAOK2, YWHAZ, RB1, EIF4ENIF1, LCK, TAB1, FYN, MAP2K7, ELK3, AQP2, STAT5A, STAT6,
SIAH1, MAPK3, MAP4K1, MAP2K3, BAX, RPS6KA1, DAXX, HDAC2, JUN, LIME1, MAPK10, CDK1, TRAF2, MAPT, SYT4, LPXN

Gene set: jnk
Catalysis of the reaction: JUN + ATP = JUN phosphate + ADP. This reaction is the phosphorylation and activation of members of the JUN family, a gene family that encodes nuclear transcription factors. (Gene Ontology, GO_0004705)
